microRNA set: BMP10
Species: Homo sapiens
Database: miEAA, miRTarBase mature

microRNAs (10):
- hsa-miR-377-3p
- hsa-miR-4789-3p
- hsa-miR-362-3p
- hsa-miR-329-3p
- hsa-miR-8485
- hsa-miR-96-3p
- hsa-miR-603
- hsa-miR-3941
- hsa-miR-499b-3p
- hsa-miR-499a-3p
